positive regulation of protein targeting to membrane (GO:0090314)
Drosophila melanogaster, FlyEnrichr library GO Biological Process GeneRIF

Set type: genes linked to the term through PubMed papers that mention both

Genes (14):
N, ptc, dx, spdo, Arp3, l(2)gl, numb, WASp, shrb, hh, Sxl, Npc1a, Delta, Arp2
